# glomerulus morphogenesis

Organism: Bos taurus
Source: Gene Ontology annotations
Aspect: biological process
Evidence codes: ISS sequence or structural similarity

The process in which the anatomical structures of the glomerulus are generated and organized. The glomerulus is a capillary tuft surrounded by Bowman's capsule in nephrons of the vertebrate kidney.

Genes annotated directly (2):
- MEF2C (myocyte enhancer factor 2C): involved in, ISS
- MTSS1 (MTSS I-BAR domain containing 1): involved in, ISS

Further genes annotated to more specific terms (4):
- TCF21 (transcription factor 21)
- BMP4 (bone morphogenetic protein 4)
- PDGFRB (platelet derived growth factor receptor beta)
- NOTCH2 (notch receptor 2)

Identifier: GO:0072102
Parent terms: is a anatomical structure morphogenesis; part of glomerulus development
Child terms with annotated genes: glomerulus vasculature morphogenesis (4); metanephric glomerulus morphogenesis (2)
